Organism: Homo sapiens
Source: ChEA3 tissue library, breast
Content: genes co-expressed with the factor in samples of this tissue

Co-expressed genes (300):
RPS2P45, CDKL1, PPIL6, EMX2, RPS3AP46, SYCP3, ZNF66, ABC7-42418200C9.1, NIFKP4, CELF5, CD3G, SERAC1, LMO3, HMGN1P14, GBP1P1, MYO3B, LLNLF-187D8.1, AC008686.1, GPLD1, CACNA1A, AC091493.1, HTATSF1P1, FAM76A, GNPTAB, SUZ12P1,
RP11-507M3.1, SLC25A48, PGBD4, IL5RA, GPR35, AC068044.1, ALG14, DNAJB5P1, DAW1, ADRB1, CNGB1, LRRC37A, CYCSP35, SEC63P2, C19orf48P, DCLRE1C, TBR1, OPRK1, NPM1P32, SCUBE1, OLA1P2, AC010287.1, FHIT, RP11-385M4.2, CSF2RA,
PNRC2P1, KLLN, SULT1A1, PCNX2, GRIA4, PCDHB1, ZNF688, RP11-15B24.5, SLC3A1, TRIM72, USF1, ELAVL3, EFR3B, BROX, ZNF333, ACTG1P19, FBXL17, RP11-503N18.5, DZANK1, RP11-19P22.3, RP4-655C5.7, USP9YP12, RP11-108F14.1, GU182353.5, TSPY18P,
TSPY19P, USP9YP8, TRBV22OR9-2, OR8I4P, USP9YP18, DLGAP5P1, AC087651.1, ZNF736P4Y, RP11-597G23.1, RP11-932O9.3, IGHVIII-5-1, ABC12-47043100G14.2, AC005042.1, AC006499.9, AC007742.3, AC008622.1, AC008641.1, AC010518.2, AC011380.1, AC012363.1, AC016734.1, AC018902.1, AC022210.1, AC026449.1, AC055866.1,
AC069499.1, AC073130.2, AC098784.1, AC104581.1, AC105009.1, AL135842.1, AL138751.1, AL158839.1, AL356135.1, AP001888.1, CDY17P, CH17-184J24.2, CH17-184J24.3, CH17-184J24.4, CH17-220P3.1, CH17-220P3.2, CH17-220P3.3, CR759815.1, CR847794.1, GPM6BP1, GPM6BP2, GU182354.3, GU182358.3, HSFY6P, HSFY7P,
HSFY8P, IGHD1-1, IGHD1-14, IGHD1-20, IGHD1-26, IGHD1-7, IGHD1OR15-1A, IGHD1OR15-1B, IGHD2-21, IGHD2-8, IGHD4-11, IGHD4-17, IGHD4-23, IGHD4-4, IGHD4OR15-4A, IGHD4OR15-4B, IGHD5-12, IGHD5-18, IGHD5-24, IGHD5-5, IGHD5OR15-5A, IGHD5OR15-5B, IGHD6-13, IGHD6-19, IGHD6-25,
IGHD6-6, IGHD7-27, IGHVII-15-1, IGHVIII-22-2, MICG, NMTRS-TGA3-1, OFD1P13Y, RAB9AP2, RAB9AP5, RP1-66C13.2, RP11-145M9.2, RP11-157B13.10, RP11-324E6.8, RP11-467N20.8, RP5-1174J21.1, RP6-166C19.18, RP6-166C19.23, ELOCP10, ELOCP11, ELOCP15, ELOCP16, ELOCP26, ELOCP34, ELOCP4, ELOCP5,
ELOCP8, TRBD1, TRDD1, TRDD2, TRDD3, TRIM60P10Y, TRIM60P9Y, TSPY16P, USP9YP17, USP9YP23, USP9YP24, WI2-1043J20.1, ZNF736P12Y, ZNF736P2Y, RP11-147B8.3, GU182339.6, AC010518.3, RP11-356K22.1, RP11-395E19.5, BPY2DP, AC063956.1, AC063956.2, RP11-32B5.4, RP11-1437A8.2, USP9YP30,
CTD-3216D2.4, USP9YP22, AL162426.1, GU182339.12, GU182347.12, RP11-441G8.1, AC010086.5, RP11-213L8.1, RP11-541G7.4, RBMY2OP, RP11-483E23.12, RP11-536P16.11, RP11-344N17.13, RP11-657G5.2, RP6-166C19.12, RP6-166C19.13, RP6-166C19.15, RP6-166C19.19, RP6-166C19.21, RP11-317O24.3, HPRT1P3, CTC-550B14.10, RP11-160K17.1, RP11-23E10.5, HSFY5P,
MTND3P3, TSPY21P, CDY19P, AC126407.1, CDY15P, USP9YP33, RP11-105L10.1, RP1-37N7.7, CTA-21C21.1, MTCYBP6, AL049872.1, RP11-366N18.5, RIPPLY3, TRIM60P5Y, PPM1N, RP11-726G23.6, IGHVIII-67-2, KRTAP9-10P, RP11-31A23.1, GU182343.5, USP9YP16, RBMY2UP, USP9YP20, AC017019.1, RP11-148O7.2,
ELOCP12, ELOCP6, RBMY2YP, AL645922.1, CR753845.1, AC006335.6, AC007322.3, RP11-490P13.2, ENO1P1, IGHV1OR16-2, CAGE1, FKBP9P1, RP11-822P1.1, AC009491.1, RP11-5K16.3, LL22NC03-23C6.15, AC087499.8, MTND1P12, RP11-373F14.2, TSPY7P, RP11-56L13.6, ELOCP9, PRYP2, FOXP2, AC133104.2,
AC010154.2, TRIM60P11Y, USP9YP6, XKRYP3, XKRYP6, RP11-654C22.1, AC087651.2, DEFA7P, RP5-1014O16.9, RP11-43P5.1, AFMID, MTND4LP19, RP11-492L8.1, TRAPPC2P7, RP11-101B14.4, RP11-408E5.8, RP11-109F19.1, ZC2HC1C, RP4-562D20.2, RP11-366N18.2, MS4A10, RP11-248E9.4, RP5-1051D14.2, ZNF286B, RP11-651H2.1

Transcription factor: GCM1 (GCM transcription factor 1)
